Compound: ISOPIMPINELLIN
Species: Homo sapiens
Database: Probes & Drugs

Targets (7):
- CYP1A1 (cytochrome P450 family 1 subfamily A member 1): cellular pActivity 7.7
- CYP1A2 (cytochrome P450 family 1 subfamily A member 2): cellular pActivity 7.48
- CYP1B1 (cytochrome P450 family 1 subfamily B member 1): biochemical pActivity 4.96; cellular pActivity 5.2
- CYP3A4 (cytochrome P450 family 3 subfamily A member 4): biochemical pActivity 5.7
- HPGD (15-hydroxyprostaglandin dehydrogenase): biochemical pActivity 4.4
- KDM4E (lysine demethylase 4E): biochemical pActivity 4.55
- POLB (DNA polymerase beta): biochemical pActivity 4.75
